LINC02302
Homo sapiens, Enrichr library lncHUB lncRNA Co-Expression

Set type: genes whose expression correlates most with the named gene across public RNA-seq samples
Resource: https://amp.pharm.mssm.edu/lnchub/

Genes (100):
- DAPK1 (death associated protein kinase 1)
- PTPRR (protein tyrosine phosphatase receptor type R)
- ZNF737 (zinc finger protein 737)
- GPC3 (glypican 3)
- GJA9 (gap junction protein alpha 9)
- TRAK1 (trafficking kinesin protein 1)
- ACSM6 (acyl-CoA synthetase medium chain family member 6)
- ZNF493 (zinc finger protein 493)
- ACER2 (alkaline ceramidase 2)
- ATOSA (atos homolog A)
- ARL13A (ARF like GTPase 13A)
- INTU (inturned planar cell polarity protein)
- MRGPRX1 (MAS related GPR family member X1)
- ZNF223 (zinc finger protein 223)
- BRWD1 (bromodomain and WD repeat domain containing 1)
- TAS2R46 (taste 2 receptor member 46)
- FAM47A (family with sequence similarity 47 member A)
- CCSER1 (coiled-coil serine rich protein 1)
- TAS2R31 (taste 2 receptor member 31)
- BRAF (B-Raf proto-oncogene, serine/threonine kinase)
- ADAM10 (ADAM metallopeptidase domain 10)
- MTX3 (metaxin 3)
- AFF4 (ALF transcription elongation factor 4)
- ZNF91 (zinc finger protein 91)
- HYAL4 (hyaluronidase 4)
- RALBP1 (ralA binding protein 1)
- ZNF726 (zinc finger protein 726)
- PKD1L1 (polycystin 1 like 1, transient receptor potential channel interacting)
- ZYG11B (zyg-11 family member B, cell cycle regulator)
- LIMD1 (LIM domain containing 1)
- DHRS2 (dehydrogenase/reductase 2)
- RAF1 (Raf-1 proto-oncogene, serine/threonine kinase)
- TAS2R19 (taste 2 receptor member 19)
- ZNF257 (zinc finger protein 257)
- HEATR4 (HEAT repeat containing 4)
- SLC15A5 (solute carrier family 15 member 5)
- ZNF626 (zinc finger protein 626)
- ZNF300 (zinc finger protein 300)
- ZNF597 (zinc finger protein 597)
- TANC2 (tetratricopeptide repeat, ankyrin repeat and coiled-coil containing 2)
- PAN2 (poly(A) specific ribonuclease subunit PAN2)
- SLC30A2 (solute carrier family 30 member 2)
- ZNF578 (zinc finger protein 578)
- ZNF676 (zinc finger protein 676)
- HSD17B1 (hydroxysteroid 17-beta dehydrogenase 1)
- ZNF880 (zinc finger protein 880)
- FBXW12 (F-box and WD repeat domain containing 12)
- PPHLN1 (periphilin 1)
- TEX47 (testis expressed 47)
- ZNF804B (zinc finger protein 804B)
- GABRR3 (gamma-aminobutyric acid type A receptor subunit rho3)
- ZNF486 (zinc finger protein 486)
- SGPL1 (sphingosine-1-phosphate lyase 1)
- ASIC5 (acid sensing ion channel subunit family member 5)
- RALGAPA2 (Ral GTPase activating protein catalytic subunit alpha 2)
- PPARG (peroxisome proliferator activated receptor gamma)
- PXT1 (peroxisomal testis enriched protein 1)
- FSIP2 (fibrous sheath interacting protein 2)
- IKZF2 (IKAROS family zinc finger 2)
- UGGT2 (UDP-glucose glycoprotein glucosyltransferase 2)
- BCAT2 (branched chain amino acid transaminase 2)
- TSEN2 (tRNA splicing endonuclease subunit 2)
- ZNF44 (zinc finger protein 44)
- GABRE (gamma-aminobutyric acid type A receptor subunit epsilon)
- TAS2R30 (taste 2 receptor member 30)
- MKRN2 (makorin ring finger protein 2)
- GXYLT1 (glucoside xylosyltransferase 1)
- RNF128 (ring finger protein 128)
- OR13A1 (olfactory receptor family 13 subfamily A member 1)
- SLC5A3 (solute carrier family 5 member 3)
- ZNF431 (zinc finger protein 431)
- ZFHX3 (zinc finger homeobox 3)
- MBNL3 (muscleblind like splicing regulator 3)
- ZNF681 (zinc finger protein 681)
- ZNF665 (zinc finger protein 665)
- SPAM1 (sperm adhesion molecule 1)
- SMAD5 (SMAD family member 5)
- SCO1 (synthesis of cytochrome C oxidase 1)
- IQCM (IQ motif containing M)
- FREM2 (FRAS1 related extracellular matrix 2)
- PHF6 (PHD finger protein 6)
- GCNT4 (glucosaminyl (N-acetyl) transferase 4)
- ZNF98 (zinc finger protein 98)
- PM20D1 (peptidase M20 domain containing 1)
- ACOX1 (acyl-CoA oxidase 1)
- ZNF436 (zinc finger protein 436)
- WDR33 (WD repeat domain 33)
- CRYBG3 (crystallin beta-gamma domain containing 3)
- HIC2 (HIC ZBTB transcriptional repressor 2)
- MKRN2OS (MKRN2 opposite strand)
- ZNF682 (zinc finger protein 682)
- OR13H1 (olfactory receptor family 13 subfamily H member 1)
- ACOXL (acyl-CoA oxidase like)
- CACUL1 (CDK2 associated cullin domain 1)
- FSCB (fibrous sheath CABYR binding protein)
- TAMM41 (TAM41 mitochondrial translocator assembly and maintenance homolog)
- ZNF732 (zinc finger protein 732)
- SYTL5 (synaptotagmin like 5)
- ZNF66 (zinc finger protein 66)
- CD200R1L (CD200 receptor 1 like)
